Organism: Homo sapiens
Source: DisGeNET, all sources
Class: Disease or Syndrome

Score 0.3 or more (4):
SMS IGF2 PLAG1 HMGA2

Score below 0.1, mostly text-mined (28):
- H19 (H19 imprinted maternally expressed transcript)
- TSPO (translocator protein)
- CDKN1C (cyclin dependent kinase inhibitor 1C)
- AIF1 (allograft inflammatory factor 1)
- ANXA1 (annexin A1)
- CHRM3 (cholinergic receptor muscarinic 3)
- FOLR1 (folate receptor alpha)
- GDNF (glial cell derived neurotrophic factor)
- GFAP (glial fibrillary acidic protein)
- GPI (glucose-6-phosphate isomerase)
- NR3C1 (nuclear receptor subfamily 3 group C member 1)
- IGF1R (insulin like growth factor 1 receptor)
- IGFBP1 (insulin like growth factor binding protein 1)
- IGFBP3 (insulin like growth factor binding protein 3)
- NEUROD1 (neuronal differentiation 1)
- NFE2L2 (NFE2 like bZIP transcription factor 2)
- PDGFRB (platelet derived growth factor receptor beta)
- PIK3CA (phosphatidylinositol-4,5-bisphosphate 3-kinase catalytic subunit alpha)
- PIK3CB (phosphatidylinositol-4,5-bisphosphate 3-kinase catalytic subunit beta)
- PIK3CD (phosphatidylinositol-4,5-bisphosphate 3-kinase catalytic subunit delta)
- PIK3CG (phosphatidylinositol-4,5-bisphosphate 3-kinase catalytic subunit gamma)
- PTCH1 (patched 1)
- RASGRF1 (Ras protein specific guanine nucleotide releasing factor 1)
- SRF (serum response factor)
- SRM (spermidine synthase)
- TLR3 (toll like receptor 3)
- KCNQ1OT1 (KCNQ1 opposite strand/antisense transcript 1)
- KCNIP1 (potassium voltage-gated channel interacting protein 1)

Disease: MENTAL RETARDATION, X-LINKED, SNYDER-ROBINSON TYPE
UMLS: C0796160
